Organism: Homo sapiens
Source: Enrichr library Rummagene signatures
Set type: gene sets mined from supplementary tables of open-access papers
Resource: https://rummagene.com/

Labelled up (193):
AVPR2, RAVER2, PAQR9, CD44, HS3ST3B1, PTPRM, RUNX3, MALL, JUNB, CTCFL, SRGAP2, H2BC18, CDHR1, PALM2AKAP2, SLC2A4, TXNIP, SOST, ID3, ADAMTSL2, TAS1R3, WFDC3, HOXD1, ZNF385C, RAPH1, TREM2,
THSD4, KLHL30, GNAI1, ACSL6, GPR62, HSDL1, ALOX12, C2CD2L, ENTPD1, CCDC74A, DCPS, NHLH2, GPR22, REG1B, ADRA2C, OSMR, PARVB, TNFRSF11B, SIM2, EFCAB5, RPH3AL, PRDM1, FAM53B, TNXB, AFF3,
CRABP2, DLL3, HLA-DMB, PFKFB4, NRP2, ALOXE3, REEP4, DYNLT4, ITGA1, AMHR2, EFNA3, NR3C2, KLHL15, SLC24A2, CFC1B, LANCL3, OTUD7A, PTPN3, SLF2, TCHP, CD93, SPAG4, FAM78B, RBP1, H2AC25,
RIMS1, CFC1, FAM107B, KCNA6, ACSM3, AFAP1L1, SUSD5, TEX29, HES6, EPHA4, PHOSPHO1, PTGDR2, DEFA5, BAALC, PTER, CEP41, TNXA, DYRK3, ADRB2, NPY, DPEP1, ENPP2, TCAP, GDF7, RASGRP3,
CHRNA7, NINJ2, ST8SIA4, IGFBP4, CD74, PTCHD4, CYP27B1, SHISA8, SHISA6, GALNT13, ZIC1, CDHR2, RAD54B, AEBP1, REG1A, TNFAIP2, GYS2, ECRG4, FKBP4, CHST1, EBF2, RNF39, ABLIM1, GRP, HPDL,
HOXA1, ISLR2, CCDC74B, TBXT, PREX1, ADAMTS1, LY75-CD302, BRI3BP, ABCC4, PRCP, CD1D, CHRFAM7A, MYO1F, ETV5, NFAM1, CLDN23, USP6NL, NR2E3, LY75, DGKG, TCF7, H1-10, DDAH1, FGF3, STIM2,
POPDC1, SOBP, TENM1, VAX2, NOTCH1, ELK3, TPPP3, HVCN1, TMEM236, DCHS1, SPN, ADAMTS4, PRKCD, PCSK5, EFR3B, ACSS3, FGF8, ATOH8, CXCR4, NANP, LRRN4CL, FGF17, MYO18B, FGF10, SP5,
PENK, HOGA1, CD8A, CCDC86, PCED1B, LGR5, MPL, HSBP1, TMEM185A, MIXL1, MAML3, NR4A1, FSBP, CITED1, RD3, UBE2QL1, PRXL2C, PKNOX2

Gene list: PMC5259899-13287 2016 455 MOESM2 ESM.xlsx-Up-regulated-Supplementary Table S2 Up-reguated Genes Expression In MESP1 Positive Cells
Study: PMC5259899
